# IVNS1ABP

Organism: Homo sapiens
Source: miEAA, miRTarBase mature

microRNAs (36):
- hsa-let-7c-3p
- hsa-miR-103a-3p
- hsa-miR-1261
- hsa-miR-145-5p
- hsa-miR-15a-5p
- hsa-miR-15b-5p
- hsa-miR-16-5p
- hsa-miR-195-5p
- hsa-miR-21-5p
- hsa-miR-26b-5p
- hsa-miR-3121-5p
- hsa-miR-3177-5p
- hsa-miR-3189-5p
- hsa-miR-3201
- hsa-miR-320a-3p
- hsa-miR-328-3p
- hsa-miR-362-5p
- hsa-miR-3650
- hsa-miR-3659
- hsa-miR-3976
- hsa-miR-424-5p
- hsa-miR-4255
- hsa-miR-4791
- hsa-miR-497-5p
- hsa-miR-500b-5p
- hsa-miR-501-5p
- hsa-miR-5195-3p
- hsa-miR-5586-3p
- hsa-miR-605-5p
- hsa-miR-6800-5p
- hsa-miR-6802-5p
- hsa-miR-6838-5p
- hsa-miR-6851-3p
- hsa-miR-7160-3p
- hsa-miR-874-5p
- hsa-miR-938
